Organism: Homo sapiens
Source: Harmonizome dataset HMDB Metabolites of Enzymes
Set type: metabolite
Association: protein-metabolite associations by manual literature curation
Measurement: association by literature curation

Genes (34):
APOA1, APOA4, APOA5, APOB, APOC3, APOE, CD36, CEL, CES1, CETP, CPT1A, CPT1B, CPT2, DGAT1, DGAT2, LIPA, LIPC, LIPE, LIPF, LIPG, LPL, MGLL, MOGAT1, MOGAT2, MOGAT3,
MTTP, P4HB, PLB1, PNLIP, PNLIPRP1, PNLIPRP2, PNPLA3, PNPLA4, SLC27A1

Gene set: TG(22:5(4Z,7Z,10Z,13Z,16Z)/20:4(5Z,8Z,11Z,14Z)/22:5(7Z,10Z,13Z,16Z,19Z))
Link: http://www.hmdb.ca/metabolites/HMDB55066
